THRB (thyroid hormone receptor beta)
Homo sapiens, ChEA3, GTEx co-expression library

Content: the 300 genes whose expression follows the factor's most closely across GTEx samples

Co-expressed genes (300):
PCDH7, KALRN, TMEM47, LDOC1, PRKG1, KCNMA1, DACT3, PCDHB10, CAMK2G, MRAP2, RCAN2, FAM20B, SPEG, SOBP, RUSC2, BEND5, PRDM6, PRDM11, ITGA8, NCKAP1, ZNF25, TMEM242, HDAC9, LRFN3, ATRNL1,
HTR2A, METTL24, CDH13, SUSD5, DUSP19, DIP2C, KCNB2, FRZB, FBXL2, UBE2V2, MSRB3, CASP2, LTBP1, BRMS1L, RAB3GAP1, MYH10, RNF11, IRAG1, NXPH3, FLNA, ADRA1B, KCNQ4, AKT3, ZNF362, BMERB1,
PELI3, PCDHB9, CASC18, PRUNE2, CSPG4, CPED1, CRISPLD1, MFGE8, MBNL1-AS1, CPXM2, HMCN1, C1orf216, LINC01600, PPP3CB, SPIN2B, CHM, SSPN, PKD2, SLC25A34-AS1, MMP16, SPRYD3, PCDHB6, LMOD1, KLHL42, PFN2,
FGF14, BCL7B, PJA2, MYOCD, EFR3A, RRAGA, KANK1, SGIP1, PDE5A, PCDHB14, SPARCL1, LINC02269, HCFC1R1, SACS, SBDS, RGS4, MYEF2, KCNB1, MSC-AS1, DLGAP4, PID1, PPP1R14A, SORBS1, NPTN, C1QTNF2,
TWSG1, TBXA2R, ALDH1B1, RNF180, FBLIM1, AKAP6, MN1, CNTN3, SATB1, HECTD2, EID1, DSTN, GDF7, RAB23, CALD1, PART1, NCALD, TPM2, ITGA9-AS1, HTR1B, WASL, MEF2C, KIF13A, CHSY3, SLC45A1,
FHL1, ZEB1, FBXL17, METTL5, LINC01449, TPH1, DMWD, FOXC1, RNPEP, SGCB, PPP1CB, APH1A, GPC4, GPR21, LMO4, ITGA11, NKIRAS1, FERMT2, LINC02398, BGN, MARK1, TSTD3P, FTO, KLF12, NTRK3,
ESD, NOX4, NGRN, SACS-AS1, CNTN4, ST6GAL2, COL14A1, PDZRN3, FOXC2, CC2D2A, SERGEF, COL21A1, ACTA2, FILIP1L, CHURC1, ITPR1, LMBRD2, C1QTNF7, KCNA5, UBE2E2, BMPR1A, GUCY1B1, CBX7, ENAH, PRKRA,
CYTH1, CCND2-AS1, OGN, ZFP1, CALHM5, ADARB1, MIR497HG, YWHAH, PPM1L, TNS1, ZNF385D, RPRD1A, SATL1, TPRG1L, LINC00310, PGM2L1, SYNPO, ACTN1, HCCAT5, STK38L, FRY, ZFHX3, SUGCT, ZNF276, CBX6,
PROSER1, ARMCX1, KCNMB1, TAF9B, LPP, INPP5A, POLR2K, RGS7BP, GLRB, LINC00689, PPP1R12B, TAF5L, SERF1A, MPDZ, EIF5A2, C12orf43, PCDHB11, HPF1, LDLRAD2, ZNF639, NAV2, TAGLN, BMI1, CACNA2D1, LINC00670,
SELENOM, COPS7A, HS6ST3, SMOC2, HEY2, MKX, TAF6, PLD5, TRIM23, NPR2, SEC23A, MYH11, SH3BGRL, RGS5, FAXC, ARHGEF25, ZC3H12B, RPS6KA6, ATXN1, KCNV1, CRYZL1, SOST, PITPNB, DUSP3, NDUFAF2,
KLHL26, COX11, FAM161B, FRMD8, ASPN, CZIB, ADPGK, MBNL1, ADAMTSL3, ANO6, DYNLT3, SSR4P1, MMGT1, BOLA3-DT, C1QTNF8, RPTOR, VAMP4, HNRNPL, SGCA, MBD5, TSPYL3, MAP3K11, AP4S1, CCDC107, PMEPA1,
EOGT, ADCY9, WDR7, OSTM1, PDGFC, LDLRAD4-AS1, DIXDC1, MAGEF1, NFYB, C5orf24, HAUS7, ARMC1, POLD1, RPS6KC1, DCAF15, ADRA2C, TTLL7, BPNT2, MOAP1, RORB, OSR1, ARHGEF9, ITGA10, C1orf54, TBR1
